Transcription factor: ZNF484 (zinc finger protein 484)
Species: Homo sapiens
Database: ChEA3 tissue library, innate immunity
Content: genes co-expressed with the factor in samples of this tissue

Co-expressed genes (300):
BLTP1, MAN1A2, FRYL, ZNF148, MON2, BRWD3, ERCC6L2, ZNF518B, USP9X, FRS2, SMC5, DOP1A, ALMS1, SP3, SNRK, PBRM1, ANKIB1, RANBP6, CUL5, ZMYM4, PHF3, PPP4R3B, RNF169, CHD8, SNX13,
APPL1, SENP6, ZNF644, MACF1, UBA6, SHOC2, PARG, TAOK1, HERC1, ZBTB41, SMAD4, ARHGAP5, ERBIN, DDX6, TTBK2, APC, RLIM, NRIP1, DYRK1A, SP4, AGTPBP1, LNPEP, SRBD1, USP34, VPS13C,
SOCS4, MFAP3, SBF2, ZNF12, BDP1, ZNF772, CPLANE1, CSDE1, L3MBTL3, WDFY3, ZNF254, FBXW7, TASOR, RAB11FIP2, SRGAP2C, MYO9A, STAM2, ATAD2B, KLHL9, USP9Y, SMARCA5, CEP290, EPC2, RBM27, ZNF260,
SETD2, TPR, PANK3, AZIN1, HSPA13, DMTF1, ZNF805, TCF20, TMEM170B, USP37, CUL4B, PRR14L, ZNF638, WAPL, GOLGA4, SLK, MYCBP2, DCAF17, ANGEL2, MAPK8, HELZ, ZSCAN29, NEDD1, CHD9, MED23,
MKLN1, ANKRD17, WDR48, DNAJB14, TMOD3, PPP1R12A, NCOA2, TMF1, KIF5B, PGGT1B, PCMTD1, ALKBH8, TBL1XR1, ARFGEF1, AGO4, LZIC, IPMK, EXOC5, SMARCAD1, ZRANB1, ZNF160, C2CD5, MIA3, USP47, CHD6,
TRIM23, LIN7C, ZNF558, FER, ZYG11B, RAB3GAP2, POLI, RSBN1, AKAP9, BBX, ROCK2, BTAF1, ZFP90, CEP170, MTR, PHC3, MIB1, SOS2, NBAS, KDM5A, PHF20L1, ZNF24, GOLGB1, PPIL4, TRPS1,
ALG10B, NR2C2, WDR44, CRYBG3, HIPK1, TRIM44, ZNF181, TAF1, MED13L, BOD1L1, NCOA1, USF3, SKIC3, CCDC43, RALGAPA1, ZNF227, CASP8AP2, RGPD8, ITPRID2, IFT70B, KMT2C, VEZT, AC096949.1, ANKRD13C, PPM1A,
TTC21B, ANKRD26, JRKL, LTN1, ZMYM2, ERC1, VPS54, TRIP11, YTHDC2, CFAP97, MARCHF7, ZNF451, SMU1, PCNX4, QSER1, RP11-225N10.3, DCP2, ZNF510, ARPP19, WDR49, SLF2, HOOK3, STAG2, PIBF1, CDKAL1,
RALGAPB, NF1, CAPN7, CHD1, RNF20, ZFP91, TNKS2, YME1L1, RAPGEF6, ZNF627, LMBRD2, UBE3A, DIPK2A, THUMPD1, ZBTB44, BAZ2B, HAPSTR1, SMCHD1, LCOR, RBM39, BIRC6, PHIP, ATF2, HECTD1, SUCO,
TAS2R19, POLK, KDM3B, SETX, RP11-75A9.3, REV3L, TBCEL, ZSCAN23, SCAPER, TNPO1, NIN, ICE1, ZNF354C, SLC2A3P1, NSD3, DICER1, TXNDC16, PRPF40A, NEK4, NKAPD1, LRRC37A16P, ARID4B, SMAD5, PJA2, B3GALT2,
KIF27, SPAST, TTC14, BRD10, JMJD1C, MATR3, PAIP1, FAM76B, TSNAX-DISC1, UBR3, TMEM167A, DHX40, CLASP1, C1GALT1, RABEP1, NRAS, USP16, ITCH, RP11-177N22.2, ARL5A, ZNF418, SF3B1, ZFP28, ZNF22, OR2C3,
AL356053.1, ZNF624, PKN2, FMR1, RNF141, USP24, TRPC5, POU2F1, SEC23A, DHX36, MIGA1, ZNF678, TAS2R13, CEP192, CEP350, EIF4B, BMPR2, FAM3C2P, SCAF8, SNW1, TSTD2, PEX1, BCLAF1, UTP14C, HBS1L
